Organism: Mus musculus
Source: Gene Ontology annotations
Aspect: molecular function
Evidence codes: ISS sequence or structural similarity

Genes annotated directly (1):
- Ppp1cb: enables, ISS

GO term: myosin phosphatase activity
Catalysis of the reaction: phosphomyosin + H2O = myosin + phosphate.
Identifier: GO:0017018
Synonyms: myosin phosphatase, intrinsic catalyst activity
Parent terms: is a protein serine/threonine phosphatase activity
